ZSCAN32 (zinc finger and SCAN domain containing 32)
Homo sapiens, ChEA3 tissue library, fibroblast

Content: genes co-expressed with the factor in samples of this tissue

Co-expressed genes (300):
MTND4LP7, MTND3P23, AC073465.2, KLF4P1, RP11-63P12.2, CEACAMP7, AC006116.22, AC080002.1, CRADD, AC006116.14, RP11-38G5.3, CYP4Z1, RP11-438P9.2, FAHD2B, RP3-461P17.6, OR7E5P, RBPJP2, AC004840.8, CTD-2540L5.9, LA16C-306E5.2, DLX4, AC007395.4, AC003005.4, CTC-559E9.9, PRUNE1,
HSPE1P19, MRPL58, ASB14, EI24P4, EEF1A1P25, NEIL2, RP11-477E3.2, RPL12P5, GAPDHP26, RP11-330M2.3, RP5-1057J7.1, ALOXE3, RP11-113A11.3, MTCO3P29, LTAP1, MPPE1P1, OR9I1, RP4-614C10.4, RTCB, C5orf22, GNG10P1, TOP3BP1, RP5-1100E15.4, EEF1DP4, FIG4,
AC136352.3, CTD-2544L4.1, RPS24P18, RPL7P7, TMEM14C, MTHFD1P1, RP11-562A8.1, MOCS1P1, CDC123, SCGB2A2, OR7E46P, RP11-197P3.1, AC002366.3, ZNF410, TTLL13, GFM2, RP11-1396O13.1, AL590762.7, SLC9B1P1, THYN1, AC004074.4, RP11-177N22.2, SLC22A1, AC009961.5, COPS4,
GNRHR2P1, RP11-108K3.5, IST1, VDAC2P1, GAPDHP32, RP11-553E24.1, TMEM41B, AP5M1, KRT32, RPL23AP58, PRH1, RP11-311B14.1, GAPDHP46, NUDT12, WDR75, RP11-739N20.3, ZC3HC1, NOL4L, DCPH1, RP3-419C19.2, RP11-445N18.3, RP11-379B18.1, HAL, GSTA3, ZKSCAN8P2,
RP11-216N14.7, SLC39A10, IFTAP, SPACA7, MAP2K4, NCOR1P3, LEAP2, RP11-795F19.5, SURF1, RP1-182O16.2, NR2C1, DGUOK, RP5-882O7.4, RPL12P26, PRUNE1P1, EYA3, EIF1B, RPL23AP53, ZNF610, SLC35A2, PSMA5, GTF2B, RP11-10K17.3, CUL1, RP11-311D14.1,
YIPF5, AL022067.1, VPS25P1, ARSL, SRPRB, NDUFV2P1, GTF2E1, URGCP-MRPS24, TENT5C, MB21D2, SLC28A3, GDI2, ALKBH8, MIS12, PPID, HNRNPA1P24, MAD2L1BP, POLB, CASP3, RP11-665C16.1, ZNF112, TRIM39, RP11-420B22.2, VSTM5, FKBP1AP3,
RP11-500M8.7, TAS2R50, UGCG, NAA20, PSG10P, RPL23AP91, RP4-607J2.1, RP11-566K11.2, RPS15AP27, ZNF28, GLRX, MARCHF10, CTD-2244C20.1, DEDD, RPL32P28, ZFAND6, RPSAP73, ARSLP1, ULBP3, RP11-641C17.1, ZNF14, DDX6P2, RPL7AP2, SRI, RP11-234B24.6,
RP11-543B16.1, NRBF2, RPL38P3, BICC1, RPL32P33, RP5-1119A7.11, RP11-83M16.1, CHMP2A, LSM1, RP11-742D12.1, BTF3L4P2, ANXA1, CTA-331F8.1, YWHABP2, PRDX3, EEF1A1P2, RP11-740N7.4, RP11-319C21.1, NDUFAF1, XRCC6, TEC, AL022237.3, SPDYE19P, ARPIN-AP3S2, RP11-195B21.3,
SLC16A4, GRHPR, NACA2, MRPL18, RP11-382N13.4, PDHB, RP11-585K6.2, ELP1, CCT8, HIGD1A, MED27, DDX47, ZFAND2A, RAP1GDS1, AIMP2, PPT1, LTN1, PET117, WDCP, SPMIP6, AC096649.1, FAM91A3P, RP11-166J5.1, SLC25A19, UROD,
ERICH6B, RP11-236P24.1, MDH1, RP11-200A13.2, RP11-267J23.1, RP11-59K5.1, UPRT, PPP1R2B, CSNK2A2, MISFA, SLC39A11, RP11-320A16.1, DNAL4, AASDH, LSM10, RPS18, RP11-302F12.1, CTAGE4, ZFX, AC002486.2, RP11-141C7.2, ZNF93, MORF4L2, MTND1P22, RPL26L1,
MYL12B, RPS18P1, FBXL5, RP4-612B15.2, XXBAC-B33L19.15, PPTC7, IARS1, CYP51A1, SCRN2, TRMT61B, ACTBP7, TARDBPP1, CSTF3, ALAS1, RP11-244H3.4, CTD-2345H1.1, PRELID3BP3, EEF1E1-BLOC1S5, ZNF804A, LILRB5, LXN, ACAT2, CTB-47B8.4, ZNF222, RARS1,
RP11-326K13.2, PSMD10, TMEM63C, EIF3I, NPM1P51, AP000889.1, CYP4F60P, RP11-488L18.3, AC243756.1, RP11-466F5.3, RP11-355K23B.1, MORF4L1, COMMD3, RASL11B, TPMTP1, KLHL28, COPB2, RSL24D1, COPB1, MRPS9, TMEM54, CTC-209L16.1, AC092570.3, ERAL1, E2F6
